Relations of Homo sapiens CYP20A1 in curated interaction databases, through Pathway Commons

CYP20A1 interacts with APP (BioGRID) [PMID 21832049]; BTNL3 (IntAct/BioGRID) [PMID 28514442, 33961781]; CFTR (IntAct) [PMID 36012204]; COPE (BioGRID) [PMID 35271311]; DDX39A (BioGRID) [PMID 32393512]; FAS (BioGRID) [PMID 34917906]; MAX (BIND) [PMID 12808131]; PDE2A (BioGRID) [PMID 33087821]; PIEZO1 (IntAct/BioGRID) [PMID 28514442, 33961781]; PLEKHA4 (BioGRID) [PMID 31091453]; PRKN (BioGRID) [PMID 35256949]; RNF4 (BioGRID) [PMID 29180619]; SLC11A2 (BioGRID) [PMID 33961781]; TMED10 (BioGRID) [PMID 35271311]; TRIM67 (BioGRID) [PMID 36215168]; UBQLN2 (BioGRID) [PMID 30442662]; VSIG1 (IntAct/BioGRID) [PMID 28514442, 33961781].